GO term: protein-arginine omega-N symmetric methyltransferase activity
Species: Danio rerio
Database: Gene Ontology annotations
Description: Catalysis of the addition of a second methyl group to methylated peptidyl-arginine. Methylation is on the terminal nitrogen (omega nitrogen) residue that is not already methylated, resulting in symmetrical peptidyl-N(omega),N'(omega)-dimethyled arginine residues.
Identifier: GO:0035243
Synonyms: protein arginine omega-N symmetric methylase activity; protein arginine omega-N symmetric methyltransferase activity
Parent terms: is a protein-arginine N-methyltransferase activity
Aspect: molecular function
Evidence codes: IBA biological aspect of ancestor; IEA electronic annotation; ISS sequence or structural similarity

Genes annotated directly (2):
- ndufaf7 (NADH:ubiquinone oxidoreductase complex assembly factor 7): enables, IEA; ISS; IBA
- prmt7 (protein arginine methyltransferase 7): enables, ISS
